extracellular exosome (part 5 of 6)
Homo sapiens, Gene Ontology annotations

A vesicle that is released into the extracellular region by fusion of the limiting endosomal membrane of a multivesicular body with the plasma membrane. Extracellular exosomes, also simply called exosomes, have a diameter of about 40-100 nm.

Identifier: GO:0070062
Synonyms: exosome; extracellular vesicular exosome
Parent terms: is a extracellular vesicle
Aspect: cellular component
Evidence codes: HDA high-throughput direct assay; IBA biological aspect of ancestor; IDA direct assay; IEA electronic annotation; IPI physical interaction; ISS sequence or structural similarity; TAS traceable author statement

Genes annotated directly, continued:
- NCKAP1L: located in, HDA (part of basophil cell of pars distalis of adenohypophysis) PMID:20458337
- RPS20: located in, HDA (part of basophil cell of pars distalis of adenohypophysis) PMID:20458337
- IGKV1-17 (immunoglobulin kappa variable 1-17): located in, HDA PMID:23533145
- ACTR3: located in, HDA (part of urine) PMID:19056867; HDA (part of basophil cell of pars distalis of adenohypophysis) PMID:20458337; HDA PMID:23533145
- MDH1: located in, HDA (part of urine) PMID:19056867; HDA PMID:23533145
- CRYAB (crystallin alpha B): located in, HDA (part of urine) PMID:19056867; HDA PMID:23533145
- AASDHPPT (aminoadipate-semialdehyde dehydrogenase-phosphopantetheinyl transferase): located in, HDA (part of urine) PMID:19056867
- GSTA1: located in, HDA (part of urine) PMID:19056867; HDA PMID:23533145
- ARL3: located in, HDA (part of urine) PMID:19056867
- MIR3135B: located in, IDA (produced by macrophage) PMID:31926946
- SYAP1: located in, HDA (part of neural stem cell) PMID:18570454
- SERPINC1: located in, HDA PMID:23533145
- LGALS1: located in, HDA PMID:23533145
- CCT5: located in, HDA (part of urine) PMID:19056867; HDA (part of basophil cell of pars distalis of adenohypophysis) PMID:20458337
- ATP6V1E1: located in, HDA (part of urine) PMID:19056867; HDA (part of parotid gland) PMID:19199708
- TNPO1: located in, HDA (part of neural stem cell) PMID:18570454
- APOA2 (apolipoprotein A2): located in, HDA (part of urine) PMID:19056867; HDA (part of parotid gland) PMID:19199708; HDA (part of urine) PMID:23533145
- GRN: located in, HDA PMID:23533145
- DDC: located in, HDA (part of urine) PMID:19056867
- PGAP6: located in, HDA PMID:23533145
- CD82: located in, HDA (part of parotid gland) PMID:19199708; HDA (part of basophil cell of pars distalis of adenohypophysis) PMID:20458337
- PFKL: located in, HDA (part of urine) PMID:19056867; HDA (part of parotid gland) PMID:19199708; HDA PMID:20458337; HDA (part of basophil cell of pars distalis of adenohypophysis) PMID:20458337
- LRRC15: located in, HDA (part of urine) PMID:19056867; HDA PMID:23533145
- FRK: located in, HDA (part of urine) PMID:19056867; HDA PMID:23533145
- REG1A: located in, HDA PMID:23533145
- HSPE1: located in, HDA (part of basophil cell of pars distalis of adenohypophysis) PMID:20458337
- NPC1: located in, HDA (part of urine) PMID:19056867
- PRKCB (protein kinase C beta): located in, HDA PMID:20458337; HDA (part of basophil cell of pars distalis of adenohypophysis) PMID:20458337
- SERPINI1: located in, HDA PMID:23533145
- EEF2: located in, HDA (part of urine) PMID:19056867; HDA (part of parotid gland) PMID:19199708; HDA (part of basophil cell of pars distalis of adenohypophysis) PMID:20458337; HDA PMID:23533145
- ANKFY1: located in, HDA (part of neural stem cell) PMID:18570454; HDA (part of urine) PMID:19056867
- HBA1: located in, HDA PMID:20458337; HDA (part of basophil cell of pars distalis of adenohypophysis) PMID:20458337; HDA PMID:23533145
- RPLP2: located in, HDA (part of basophil cell of pars distalis of adenohypophysis) PMID:20458337
- COPA: located in, HDA (part of parotid gland) PMID:19199708
- MMP24: located in, HDA (part of urine) PMID:19056867
- CRB3: located in, HDA (part of urine) PMID:19056867
- WASF3: located in, HDA PMID:23533145
- SELENOP: located in, HDA (part of parotid gland) PMID:19199708; HDA PMID:23533145
- NPEPPS: located in, HDA (part of urine) PMID:19056867; HDA (part of basophil cell of pars distalis of adenohypophysis) PMID:20458337; HDA PMID:23533145
- PGA4: located in, HDA PMID:23533145
- SPINK1: located in, HDA PMID:23533145
- CHMP1A: located in, HDA (part of urine) PMID:19056867
- DEFB1: located in, HDA PMID:23533145
- RPL3: located in, HDA (part of basophil cell of pars distalis of adenohypophysis) PMID:20458337
- MIR1260A: located in, IDA (produced by macrophage) PMID:31926946
- RHOG: located in, HDA (part of urine) PMID:19056867; HDA (part of basophil cell of pars distalis of adenohypophysis) PMID:20458337; HDA PMID:23533145
- SERPINA6: located in, HDA PMID:23533145
- NME2: located in, HDA (part of parotid gland) PMID:19199708; HDA (part of basophil cell of pars distalis of adenohypophysis) PMID:20458337; HDA PMID:23533145
- GEMIN4: located in, HDA (part of urine) PMID:19056867
- KIF3B: located in, HDA (part of urine) PMID:19056867
- BROX: located in, HDA (part of urine) PMID:19056867; HDA (part of parotid gland) PMID:19199708; HDA PMID:23533145
- ANO1: located in, HDA (part of parotid gland) PMID:19199708
- ITGAM: located in, HDA PMID:23533145
- SPR: located in, HDA (part of urine) PMID:19056867; HDA PMID:23533145
- EHD1 (EH domain containing 1): located in, HDA (part of urine) PMID:19056867; HDA (part of parotid gland) PMID:19199708; HDA (part of basophil cell of pars distalis of adenohypophysis) PMID:20458337; HDA PMID:23533145
- GPRC5C: is active in, IBA | located in, HDA (part of urine) PMID:19056867; HDA PMID:23533145
- ATP6V0C: located in, HDA (part of urine) PMID:19056867
- BLVRA: located in, HDA (part of urine) PMID:19056867; HDA (part of basophil cell of pars distalis of adenohypophysis) PMID:20458337
- NOX3: located in, HDA (part of urine) PMID:19056867
- GNPTG: located in, HDA (part of parotid gland) PMID:19199708
- MLLT3 (MLLT3 super elongation complex subunit): located in, HDA (part of urine) PMID:19056867
- JCHAIN: located in, HDA (part of parotid gland) PMID:19199708; HDA PMID:23533145
- ELANE (elastase, neutrophil expressed): located in, HDA (part of urine) PMID:19056867; HDA PMID:23533145
- MAPKAPK2: located in, HDA (part of neural stem cell) PMID:18570454
- ALDH1A3: located in, HDA PMID:23533145
- SLC1A4: located in, HDA (part of basophil cell of pars distalis of adenohypophysis) PMID:20458337
- KL: located in, HDA (part of urine) PMID:19056867; HDA PMID:23533145
- S100P (S100 calcium binding protein P): located in, HDA (part of urine) PMID:19056867
- SLC2A3: located in, HDA PMID:20458337; HDA (part of basophil cell of pars distalis of adenohypophysis) PMID:20458337
- HP: located in, HDA (part of urine) PMID:19056867; HDA PMID:23533145
- LDHA: located in, HDA (produced by intestinal epithelial cell) PMID:11487543; HDA (part of urine) PMID:19056867; HDA (part of basophil cell of pars distalis of adenohypophysis) PMID:20458337; HDA PMID:23533145
- PCK1: located in, HDA (part of urine) PMID:19056867
- NANS: located in, HDA PMID:23533145
- WNT5B: located in, HDA (part of urine) PMID:19056867; TAS
- COL1A2: located in, HDA (part of trabecular meshwork cell) PMID:21362503
- TFRC: located in, HDA (part of basophil cell of pars distalis of adenohypophysis) PMID:20458337; IEA
- KPNB1: located in, HDA (part of urine) PMID:19056867; HDA PMID:20458337; HDA (part of basophil cell of pars distalis of adenohypophysis) PMID:20458337; HDA PMID:23533145
- PWWP3B: located in, HDA (part of urine) PMID:19056867
- IGLV3-19: located in, HDA PMID:23533145
- FLNB: located in, HDA (part of urine) PMID:19056867; HDA PMID:23533145
- KLKB1: located in, HDA PMID:23533145
- CFL1: located in, HDA (part of parotid gland) PMID:19199708; HDA (part of basophil cell of pars distalis of adenohypophysis) PMID:20458337; HDA PMID:23533145
- ARL6: located in, HDA (part of urine) PMID:19056867
- DMBT1: located in, HDA (part of parotid gland) PMID:19199708
- IGLL5: located in, HDA PMID:23533145
- EPX: located in, HDA PMID:23533145
- PSMA1 (proteasome 20S subunit alpha 1): located in, HDA (part of urine) PMID:19056867; HDA (part of basophil cell of pars distalis of adenohypophysis) PMID:20458337; HDA PMID:23533145
- FURIN: located in, HDA (part of parotid gland) PMID:19199708
- MGAT4A: located in, HDA (part of parotid gland) PMID:19199708
- RACK1: located in, HDA (part of urine) PMID:19056867
- ATIC: located in, HDA (part of urine) PMID:19056867; HDA (part of basophil cell of pars distalis of adenohypophysis) PMID:20458337; HDA PMID:23533145
- CUTA: located in, HDA (part of urine) PMID:19056867; HDA PMID:23533145
- MLPH: located in, HDA PMID:23533145
- KRT18: located in, HDA (part of parotid gland) PMID:19199708
- RUSC2 (RUN and SH3 domain containing 2): located in, HDA (part of urine) PMID:19056867
- SVIP: located in, HDA (part of basophil cell of pars distalis of adenohypophysis) PMID:20458337
- APP: located in, HDA (part of parotid gland) PMID:19199708
- PTBP1: located in, HDA (part of basophil cell of pars distalis of adenohypophysis) PMID:20458337
- ACP1: located in, HDA (part of urine) PMID:19056867; HDA PMID:23533145
- MYH3: located in, HDA (part of urine) PMID:19056867
- ITGB2: located in, HDA PMID:20458337; HDA (part of basophil cell of pars distalis of adenohypophysis) PMID:20458337
- ACTR2: located in, HDA (part of urine) PMID:19056867; HDA (part of parotid gland) PMID:19199708; HDA (part of basophil cell of pars distalis of adenohypophysis) PMID:20458337; HDA PMID:23533145
- PNP: located in, HDA (part of urine) PMID:19056867; HDA (part of basophil cell of pars distalis of adenohypophysis) PMID:20458337; HDA PMID:23533145
- ALAD: located in, HDA PMID:23533145
- RBL2: located in, HDA (part of urine) PMID:19056867
- MIR619: located in, IDA (produced by macrophage) PMID:31926946
- RPS14: located in, HDA (part of basophil cell of pars distalis of adenohypophysis) PMID:20458337
- SYPL1: located in, HDA (part of urine) PMID:19056867
- RAP1GDS1: located in, HDA (part of urine) PMID:19056867
- APEH: located in, HDA (part of basophil cell of pars distalis of adenohypophysis) PMID:20458337; HDA PMID:23533145
- MIR1304: located in, IDA (produced by macrophage) PMID:31926946
- SNX9: located in, HDA (part of urine) PMID:19056867
- FAM3B: located in, HDA (part of parotid gland) PMID:19199708
- PRKCH: located in, HDA (part of urine) PMID:19056867
- NKX6-1: located in, HDA (part of urine) PMID:19056867
- UBE2D2: located in, HDA PMID:23533145
- CDK1: located in, HDA (part of urine) PMID:19056867
- MBLAC2: located in, HDA (part of basophil cell of pars distalis of adenohypophysis) PMID:20458337
- CDH15: located in, HDA PMID:23533145
- MIR19A: located in, ISS (produced by mesenchymal stem cell)
- H2AC6: located in, HDA PMID:23533145; IPI PMID:37384673
- ACTR1B: located in, HDA PMID:23533145
- MYL12A: located in, HDA (part of basophil cell of pars distalis of adenohypophysis) PMID:20458337
- PCOLCE: located in, HDA (part of trabecular meshwork cell) PMID:21362503; HDA PMID:23533145
- ACTN4: located in, HDA (part of parotid gland) PMID:19199708; HDA (part of basophil cell of pars distalis of adenohypophysis) PMID:20458337; HDA (part of trabecular meshwork cell) PMID:21362503; HDA PMID:23533145
- RAC2 (Rac family small GTPase 2): located in, HDA (part of basophil cell of pars distalis of adenohypophysis) PMID:20458337; HDA PMID:23533145
- NRAS: located in, HDA (part of basophil cell of pars distalis of adenohypophysis) PMID:20458337
- TAOK1 (TAO kinase 1): located in, HDA (part of urine) PMID:19056867
- FTCD (formimidoyltransferase cyclodeaminase): located in, HDA (part of urine) PMID:19056867
- OLFM4: located in, HDA (part of urine) PMID:19056867; HDA (part of parotid gland) PMID:19199708; HDA PMID:23533145
- KRT32: located in, HDA PMID:23533145
- DYSF (dysferlin): located in, HDA (part of urine) PMID:19056867; HDA PMID:23533145
- CAPN5: located in, HDA (part of urine) PMID:19056867; HDA PMID:23533145
- AGRN: located in, HDA (part of parotid gland) PMID:19199708; HDA (part of basophil cell of pars distalis of adenohypophysis) PMID:20458337; HDA PMID:23533145
- CS: located in, HDA (part of basophil cell of pars distalis of adenohypophysis) PMID:20458337
- PTPRJ: located in, HDA (part of urine) PMID:19056867; HDA PMID:23533145
- TMPRSS11D: located in, HDA (part of urine) PMID:19056867
- C8A: located in, HDA PMID:23533145
- PGM2: located in, HDA PMID:23533145
- DNASE2: located in, HDA PMID:23533145
- RDX: located in, HDA (part of urine) PMID:19056867; HDA (part of parotid gland) PMID:19199708; HDA (part of basophil cell of pars distalis of adenohypophysis) PMID:20458337; HDA PMID:23533145
- SIRPA: located in, HDA (part of urine) PMID:19056867
- PFN1: located in, HDA (part of urine) PMID:19056867; HDA (part of basophil cell of pars distalis of adenohypophysis) PMID:20458337; HDA PMID:23533145
- CUL3: located in, HDA (part of urine) PMID:19056867
- EIF3H: located in, HDA (part of urine) PMID:19056867
- TOR1A: located in, HDA (part of parotid gland) PMID:19199708
- GNB4: located in, HDA PMID:23533145
- HSPA13: located in, HDA (part of parotid gland) PMID:19199708
- PLD3: located in, HDA (part of urine) PMID:19056867; HDA (part of parotid gland) PMID:19199708; HDA PMID:23533145
- SLC26A11 (solute carrier family 26 member 11): located in, HDA (part of urine) PMID:19056867
- COMT: located in, HDA (part of urine) PMID:19056867; HDA PMID:23533145
- HIRA: located in, HDA (part of neural stem cell) PMID:18570454
- RAB4A: located in, IDA (part of urine) PMID:15326289
- GNG5 (G protein subunit gamma 5): located in, HDA (part of urine) PMID:19056867; HDA PMID:20458337; HDA (part of basophil cell of pars distalis of adenohypophysis) PMID:20458337
- GSTT1: located in, HDA PMID:23533145
- CIB1: located in, HDA (part of urine) PMID:19056867; HDA (part of basophil cell of pars distalis of adenohypophysis) PMID:20458337; HDA PMID:23533145
- CANT1: located in, HDA PMID:23533145
- CFD: located in, HDA (part of urine) PMID:19056867; HDA PMID:23533145
- KRT5: located in, HDA (part of parotid gland) PMID:19199708
- CFB: located in, HDA PMID:23533145
- ABCB1: located in, HDA (part of urine) PMID:19056867; HDA PMID:23533145
- VPS13C (vacuolar protein sorting 13 homolog C): located in, HDA (part of urine) PMID:19056867
- RAB7A: located in, HDA (part of urine) PMID:19056867; HDA (part of basophil cell of pars distalis of adenohypophysis) PMID:20458337; HDA PMID:23533145
- CXCL12: located in, HDA PMID:23533145
- EXOSC9: located in, HDA (part of neural stem cell) PMID:18570454
- PDCD5: located in, HDA (part of basophil cell of pars distalis of adenohypophysis) PMID:20458337
- TGM4: located in, HDA (part of urine) PMID:19056867; HDA PMID:23533145
- CDC42: located in, HDA (part of urine) PMID:19056867; HDA (part of parotid gland) PMID:19199708; HDA (part of basophil cell of pars distalis of adenohypophysis) PMID:20458337; HDA PMID:23533145
- ITM2C: located in, HDA (part of urine) PMID:19056867; HDA (part of parotid gland) PMID:19199708
- AHNAK: located in, HDA (part of urine) PMID:19056867; HDA (part of parotid gland) PMID:19199708; IDA (part of myotube) PMID:22057634
- HLA-A: located in, HDA (produced by intestinal epithelial cell) PMID:11487543; HDA (part of parotid gland) PMID:19199708; HDA (part of basophil cell of pars distalis of adenohypophysis) PMID:20458337
- RPE (ribulose-5-phosphate-3-epimerase): located in, HDA PMID:23533145
- GSR: located in, HDA (part of urine) PMID:19056867; HDA PMID:23533145
- OTUB1 (OTU deubiquitinase, ubiquitin aldehyde binding 1): located in, HDA (part of urine) PMID:19056867; HDA PMID:23533145
- SLPI: located in, HDA (part of parotid gland) PMID:19199708
- PRDX4: located in, HDA (part of parotid gland) PMID:19199708
- DYNC2H1: located in, HDA (part of urine) PMID:19056867
- SORL1: located in, HDA (part of urine) PMID:19056867
- ALDH1L2: located in, HDA PMID:23533145
- A2M: located in, HDA (part of basophil cell of pars distalis of adenohypophysis) PMID:20458337; HDA (part of trabecular meshwork cell) PMID:21362503; HDA PMID:23533145
- CPNE3: located in, HDA (part of urine) PMID:19056867; HDA (part of parotid gland) PMID:19199708; HDA (part of basophil cell of pars distalis of adenohypophysis) PMID:20458337; HDA PMID:23533145
- RAB27B: located in, HDA (part of parotid gland) PMID:19199708; HDA PMID:23533145
- ACTG1: located in, HDA (part of basophil cell of pars distalis of adenohypophysis) PMID:20458337; IDA (part of urine) PMID:21557262; HDA PMID:23533145
- SERBP1: located in, HDA (part of basophil cell of pars distalis of adenohypophysis) PMID:20458337
- METRNL: located in, HDA (part of parotid gland) PMID:19199708
- CCT6A (chaperonin containing TCP1 subunit 6A): located in, HDA (part of urine) PMID:19056867; HDA (part of basophil cell of pars distalis of adenohypophysis) PMID:20458337; HDA PMID:23533145
- MIR638: located in, IDA (produced by macrophage) PMID:31926946
- CPB2: located in, HDA PMID:23533145
- CTDSP1: located in, HDA PMID:23533145
- GHITM: located in, HDA (part of urine) PMID:19056867
- TBC1D10A: located in, HDA (part of urine) PMID:19056867; HDA PMID:23533145
- CLTC: located in, HDA (produced by B cell) PMID:12519789; HDA (part of urine) PMID:19056867; HDA (part of parotid gland) PMID:19199708; HDA (part of basophil cell of pars distalis of adenohypophysis) PMID:20458337; 2 more
- RAB15: located in, HDA (part of urine) PMID:19056867
- PGD: located in, HDA (part of urine) PMID:19056867; HDA (part of basophil cell of pars distalis of adenohypophysis) PMID:20458337; HDA PMID:23533145
- MIR6813: located in, IDA (produced by macrophage) PMID:31926946
- PAFAH1B2: located in, HDA (part of urine) PMID:19056867
- PRDX5 (peroxiredoxin 5): located in, HDA (part of urine) PMID:19056867; HDA (part of parotid gland) PMID:19199708; HDA PMID:23533145
- FAT1: located in, HDA (part of urine) PMID:19056867
- NEDD8: located in, HDA (part of basophil cell of pars distalis of adenohypophysis) PMID:20458337
- GNB1: located in, HDA (part of urine) PMID:19056867; HDA (part of parotid gland) PMID:19199708; HDA PMID:20458337; HDA (part of basophil cell of pars distalis of adenohypophysis) PMID:20458337; 1 more
- KRT37: located in, HDA PMID:23533145
- GLG1: located in, HDA (part of urine) PMID:19056867; HDA PMID:23533145
- TOR1B: located in, HDA (part of parotid gland) PMID:19199708
- CCT4: located in, HDA (part of basophil cell of pars distalis of adenohypophysis) PMID:20458337; HDA PMID:23533145
- SCNN1B: located in, IDA (part of urine) PMID:15326289; IEA
- ALK: located in, HDA (part of urine) PMID:19056867
- UBE2D3: located in, HDA PMID:23533145
- PEBP1: located in, HDA (part of urine) PMID:19056867; HDA (part of parotid gland) PMID:19199708; HDA (part of basophil cell of pars distalis of adenohypophysis) PMID:20458337; HDA PMID:23533145
- GGH (gamma-glutamyl hydrolase): located in, HDA (part of urine) PMID:19056867; HDA PMID:23533145
- COL12A1: located in, HDA (part of trabecular meshwork cell) PMID:21362503
- UBE2V1: located in, HDA (part of basophil cell of pars distalis of adenohypophysis) PMID:20458337; HDA PMID:23533145
- PLAT: located in, HDA (part of basophil cell of pars distalis of adenohypophysis) PMID:20458337
- MIR27A: located in, IDA (produced by macrophage) PMID:31926946
- GNS: located in, HDA PMID:23533145
- RPS27A: located in, HDA (part of parotid gland) PMID:19199708; HDA (part of basophil cell of pars distalis of adenohypophysis) PMID:20458337; HDA PMID:23533145
- PSMB9: located in, HDA (part of basophil cell of pars distalis of adenohypophysis) PMID:20458337
- CORO1B: located in, HDA (part of parotid gland) PMID:19199708; HDA PMID:23533145
- DDAH2: located in, HDA (part of urine) PMID:19056867; HDA PMID:23533145
- YWHAB: located in, HDA (part of parotid gland) PMID:19199708; HDA (part of basophil cell of pars distalis of adenohypophysis) PMID:20458337
- H2AJ: located in, HDA PMID:20458337; HDA (part of basophil cell of pars distalis of adenohypophysis) PMID:20458337; HDA PMID:23533145
- TMC8: located in, HDA (part of basophil cell of pars distalis of adenohypophysis) PMID:20458337
- MIR6737 (microRNA 6737): located in, IDA (produced by macrophage) PMID:31926946
- STX4: located in, HDA (part of basophil cell of pars distalis of adenohypophysis) PMID:20458337
- RAP1B: located in, HDA (part of parotid gland) PMID:19199708; HDA (part of basophil cell of pars distalis of adenohypophysis) PMID:20458337
- NUCB2 (nucleobindin 2): located in, HDA (part of parotid gland) PMID:19199708
- TMEM109: located in, HDA (part of parotid gland) PMID:19199708; HDA (part of basophil cell of pars distalis of adenohypophysis) PMID:20458337
- PPM1L: located in, HDA (part of parotid gland) PMID:19199708
- EFNB1 (ephrin B1): located in, HDA (part of urine) PMID:19056867
- AK1: located in, HDA (part of urine) PMID:19056867
- SLC3A2: located in, HDA (part of urine) PMID:19056867; HDA (part of parotid gland) PMID:19199708; HDA (part of basophil cell of pars distalis of adenohypophysis) PMID:20458337; HDA PMID:23533145
- MUC1: located in, IDA (part of urine) PMID:15326289; HDA (part of urine) PMID:19056867; HDA (part of parotid gland) PMID:19199708; HDA PMID:23533145
- CPQ: located in, HDA PMID:23533145
- CHI3L1 (chitinase 3 like 1): located in, HDA PMID:23533145
- SEMA3G (semaphorin 3G): located in, HDA (part of parotid gland) PMID:19199708
- HMCN1: located in, HDA PMID:23533145
- MYH14: located in, HDA (part of urine) PMID:19056867
- NUDT9: located in, HDA (part of parotid gland) PMID:19199708
- PSMB3: located in, HDA (part of urine) PMID:19056867; HDA (part of basophil cell of pars distalis of adenohypophysis) PMID:20458337
- TMPRSS11B: located in, HDA (part of parotid gland) PMID:19199708
- HID1: located in, HDA PMID:23533145
- BLMH: located in, HDA (part of urine) PMID:19056867
- GFPT1: located in, HDA PMID:20458337; HDA (part of basophil cell of pars distalis of adenohypophysis) PMID:20458337
- PLAU (plasminogen activator, urokinase): located in, HDA PMID:23533145
- GSTT2B: located in, HDA PMID:23533145
- PPL: located in, HDA (part of urine) PMID:19056867; HDA (part of parotid gland) PMID:19199708
- SARS1: located in, HDA (part of basophil cell of pars distalis of adenohypophysis) PMID:20458337; HDA PMID:23533145
- NID1: located in, HDA (part of urine) PMID:19056867; HDA PMID:23533145
- ROBO2: located in, HDA (part of urine) PMID:19056867
- CD14: located in, HDA (part of urine) PMID:19056867; HDA (part of parotid gland) PMID:19199708; HDA PMID:23533145
- ART3: located in, HDA PMID:23533145
- TTR: located in, HDA PMID:23533145
- DSG2: located in, HDA (part of parotid gland) PMID:19199708
- H2AC7: located in, HDA PMID:20458337; HDA (part of basophil cell of pars distalis of adenohypophysis) PMID:20458337; HDA PMID:23533145
- ANXA5: located in, HDA (part of urine) PMID:19056867; HDA (part of basophil cell of pars distalis of adenohypophysis) PMID:20458337; HDA (part of trabecular meshwork cell) PMID:21362503; HDA PMID:23533145
- KRT28: located in, HDA PMID:23533145
- LILRB4: located in, HDA PMID:23533145
- MIR4687: located in, IDA (produced by macrophage) PMID:31926946
- SLC46A3: located in, HDA (part of urine) PMID:19056867
- NARS1 (asparaginyl-tRNA synthetase 1): located in, HDA (part of urine) PMID:19056867; HDA PMID:23533145
- FOLH1B: located in, HDA PMID:23533145
- TOM1L1: located in, HDA PMID:23533145
- GOT1: located in, HDA (part of urine) PMID:19056867; HDA (part of parotid gland) PMID:19199708; HDA (part of basophil cell of pars distalis of adenohypophysis) PMID:20458337; HDA PMID:23533145
- ALPL: located in, HDA (part of urine) PMID:19056867; HDA PMID:23533145
- DSP: located in, HDA (part of urine) PMID:19056867; HDA (part of parotid gland) PMID:19199708; HDA (part of basophil cell of pars distalis of adenohypophysis) PMID:20458337
- YWHAE: located in, HDA (part of urine) PMID:19056867; HDA (part of parotid gland) PMID:19199708; HDA (part of basophil cell of pars distalis of adenohypophysis) PMID:20458337; HDA PMID:23533145
- ARHGDIB: located in, HDA (part of urine) PMID:19056867; HDA PMID:20458337; HDA (part of basophil cell of pars distalis of adenohypophysis) PMID:20458337
- GANAB: located in, HDA (part of urine) PMID:19056867; HDA (part of parotid gland) PMID:19199708; HDA PMID:23533145
- PI4KA: located in, HDA (part of basophil cell of pars distalis of adenohypophysis) PMID:20458337
- PLA2G15: located in, HDA PMID:23533145
- RPSA: located in, HDA (part of basophil cell of pars distalis of adenohypophysis) PMID:20458337
- UBA1 (ubiquitin like modifier activating enzyme 1): located in, HDA (part of urine) PMID:19056867; HDA (part of parotid gland) PMID:19199708; HDA (part of basophil cell of pars distalis of adenohypophysis) PMID:20458337; HDA PMID:23533145
- CHMP5: located in, HDA (part of urine) PMID:19056867; HDA (part of basophil cell of pars distalis of adenohypophysis) PMID:20458337; HDA PMID:23533145
- KPRP: located in, HDA (part of urine) PMID:19056867; HDA (part of parotid gland) PMID:19199708; HDA PMID:20458337; HDA (part of basophil cell of pars distalis of adenohypophysis) PMID:20458337
- SNCG: located in, HDA (part of urine) PMID:19056867
- SCARB2 (scavenger receptor class B member 2): located in, HDA (part of urine) PMID:19056867; HDA PMID:23533145
- BPIFB2: located in, HDA PMID:23533145
- BAG6: located in, IDA PMID:18852879
- S100A8: located in, HDA (part of urine) PMID:19056867; HDA (part of parotid gland) PMID:19199708; HDA PMID:23533145
- CRYM: located in, HDA (part of urine) PMID:19056867; HDA PMID:23533145
- CAPG: located in, HDA (part of urine) PMID:19056867; HDA (part of basophil cell of pars distalis of adenohypophysis) PMID:20458337; HDA PMID:23533145
- APRT: located in, HDA (part of urine) PMID:19056867; HDA (part of basophil cell of pars distalis of adenohypophysis) PMID:20458337; HDA PMID:23533145
- MIR29C: located in, IDA (part of pericardial fluid) PMID:28159509
- KRT38: located in, HDA PMID:23533145
- ACY1: located in, HDA (part of urine) PMID:19056867; IDA (part of urine) PMID:21082674; HDA PMID:23533145
- ADSS2: located in, HDA PMID:23533145
- GREB1: located in, HDA (part of neural stem cell) PMID:18570454
- TUBB4B: located in, HDA (produced by intestinal epithelial cell) PMID:11487543; HDA (part of basophil cell of pars distalis of adenohypophysis) PMID:20458337; HDA PMID:23533145
- H2BC15 (H2B clustered histone 15): located in, HDA PMID:20458337; HDA (part of basophil cell of pars distalis of adenohypophysis) PMID:20458337
- GSTO1 (glutathione S-transferase omega 1): located in, HDA (part of urine) PMID:19056867; HDA PMID:20458337; HDA (part of basophil cell of pars distalis of adenohypophysis) PMID:20458337; HDA PMID:23533145
- TEKT3: located in, HDA (part of urine) PMID:19056867
- FUCA1 (alpha-L-fucosidase 1): located in, HDA (part of urine) PMID:19056867; HDA PMID:23533145
- RPS26: located in, HDA (part of basophil cell of pars distalis of adenohypophysis) PMID:20458337
- THBS4: located in, HDA PMID:23533145
- NDRG2: located in, HDA (part of parotid gland) PMID:19199708
- CDHR5: located in, HDA (part of urine) PMID:19056867; HDA PMID:23533145
- YWHAZ: located in, HDA (part of urine) PMID:19056867; HDA (part of parotid gland) PMID:19199708; HDA (part of basophil cell of pars distalis of adenohypophysis) PMID:20458337; HDA PMID:23533145
- DDAH1 (dimethylarginine dimethylaminohydrolase 1): located in, HDA (part of urine) PMID:19056867; HDA PMID:23533145
- PON3: located in, HDA (part of parotid gland) PMID:19199708
- VWA2 (von Willebrand factor A domain containing 2): located in, HDA (part of parotid gland) PMID:19199708
- PCDHGB5: located in, HDA (part of parotid gland) PMID:19199708
- SLC12A1: located in, IDA (part of urine) PMID:15326289; HDA (part of urine) PMID:19056867; IDA (part of urine) PMID:21082674; HDA PMID:23533145
- MIR197: located in, IDA (produced by macrophage) PMID:31926946
- H2AC1: located in, HDA PMID:23533145
- TSPAN3: located in, HDA (part of urine) PMID:19056867
- EHD2: located in, HDA (part of urine) PMID:19056867
- ITGB3 (integrin subunit beta 3): located in, HDA PMID:20458337; HDA (part of basophil cell of pars distalis of adenohypophysis) PMID:20458337
- GCA: located in, HDA (part of urine) PMID:19056867; HDA PMID:20458337; HDA (part of basophil cell of pars distalis of adenohypophysis) PMID:20458337; HDA PMID:23533145
- CD86: located in, IDA (part of blood) PMID:15908444; HDA (part of basophil cell of pars distalis of adenohypophysis) PMID:20458337
- MSRA: located in, HDA (part of urine) PMID:19056867
- RPL23 (ribosomal protein L23): located in, HDA (part of basophil cell of pars distalis of adenohypophysis) PMID:20458337
- MIR4433A: located in, IDA (produced by macrophage) PMID:31926946
- ACTG2: located in, HDA PMID:23533145
- LDHB: located in, HDA (part of urine) PMID:19056867; HDA (part of basophil cell of pars distalis of adenohypophysis) PMID:20458337; HDA PMID:23533145
- PTPRC: located in, HDA (produced by B cell) PMID:12519789; HDA (part of basophil cell of pars distalis of adenohypophysis) PMID:20458337
- IGFBP2: located in, HDA PMID:23533145
- DDB1: located in, HDA (part of urine) PMID:19056867
- RPS9: located in, HDA (part of basophil cell of pars distalis of adenohypophysis) PMID:20458337
- RPL14: located in, HDA (part of basophil cell of pars distalis of adenohypophysis) PMID:20458337
- MARCKSL1: located in, HDA (part of basophil cell of pars distalis of adenohypophysis) PMID:20458337
- PCYOX1: located in, HDA (part of urine) PMID:19056867
- EPCIP: located in, IDA PMID:37681898
- RAB3D: located in, HDA (part of urine) PMID:19056867; HDA PMID:23533145
- PROCR: located in, HDA PMID:23533145
- B3GNT8: located in, HDA PMID:23533145
- PLSCR1: located in, HDA (part of urine) PMID:19056867; HDA PMID:23533145
- LPO (lactoperoxidase): located in, HDA (part of parotid gland) PMID:19199708
- VAMP5: located in, HDA (part of basophil cell of pars distalis of adenohypophysis) PMID:20458337
- PROZ: located in, HDA (part of urine) PMID:19056867; HDA PMID:23533145
- RAB19: located in, HDA (part of urine) PMID:19056867
- ATP5F1B: located in, HDA (part of urine) PMID:19056867; HDA (part of parotid gland) PMID:19199708; HDA (part of basophil cell of pars distalis of adenohypophysis) PMID:20458337; HDA PMID:23533145
- SLC9A1: located in, HDA (part of parotid gland) PMID:19199708
- RAB1B: located in, HDA (part of basophil cell of pars distalis of adenohypophysis) PMID:20458337
- GATD1: located in, HDA (part of urine) PMID:19056867
- CLIC1: located in, IDA (part of urine) PMID:15326289; HDA (part of urine) PMID:19056867; HDA (part of basophil cell of pars distalis of adenohypophysis) PMID:20458337; HDA PMID:23533145
- ITGB1: located in, HDA (part of urine) PMID:19056867; HDA PMID:23533145
